Organism: Homo sapiens
Source: SynGO expert annotations, shown on human orthologs

Genes annotated directly (39):
- ELFN2 (extracellular leucine rich repeat and fibronectin type III domain containing 2): (Intact tissue, Non-neuronal tissue, Genetic transformation, Over-expression, Electrophysiology, FRET, IP + WB/MSMS) PMID 31485013
- IL1RAP (interleukin 1 receptor accessory protein): (Non-neuronal tissue, Over-expression, Confocal) PMID 22357843
- NTNG1 (netrin G1): (Intact tissue, Genetic transformation, Antibody, Electron Microscopy, Field recordings, Western blot, Biochemical fractionation) PMID 25411505
- LRRC4B (leucine rich repeat containing 4B): (Cultured neurons, Non-neuronal tissue, Over-expression, Antibody, Confocal) PMID 19252495
- CDH9 (cadherin 9): (Cultured neurons, Non-neuronal tissue, Over-expression, Confocal, Protein-protein interaction) PMID 28957665; (Intact tissue, Cultured neurons, Non-neuronal tissue, RNAi / shRNA, Over-expression, Antibody, Electron Microscopy, Confocal) PMID 21867881
- NCAM1 (neural cell adhesion molecule 1): (Non-neuronal tissue, Cell-free system, Over-expression, Microscopy) PMID 7961669
- SLITRK1 (SLIT and NTRK like family member 1): (Cultured neurons, Non-neuronal tissue, Over-expression, Confocal) PMID 23345436
- PTPRF (protein tyrosine phosphatase receptor type F): (Cultured neurons, Non-neuronal tissue, Over-expression, Confocal) PMID 26321637; (Cultured neurons, Non-neuronal tissue, Over-expression, Antibody, Confocal) PMID 27225731; (Cultured neurons, Non-neuronal tissue, Over-expression, Antibody, Confocal) PMID 20139422
- PCDH17 (protocadherin 17): (Intact tissue, Cell-free system, Genetic transformation, Over-expression, Electron Microscopy, Wide-field fluorescence, Whole-cell patch clamp, IP + WB/MSMS) PMID 23684785
- NRG1 (neuregulin 1): (Intact tissue, Non-neuronal tissue, Over-expression, Antagonist / agonist, Antibody, Electron Microscopy, Protein-protein interaction) PMID 10686589
- LRRC4C (leucine rich repeat containing 4C): (Intact tissue, Genetic transformation, Antibody, Electron Microscopy, Field recordings, Western blot, Biochemical fractionation) PMID 25411505
- ELFN1 (extracellular leucine rich repeat and fibronectin type III domain containing 1): (Cultured neurons, Intact tissue, Over-expression, Antibody, Confocal, Biochemical fractionation, Western blot) PMID 25047565
- LRRC4 (leucine rich repeat containing 4): (Intact tissue, Cultured neurons, Non-neuronal tissue, Over-expression, Antibody, Electron Microscopy, Confocal) PMID 16980967
- EFNA5 (ephrin A5): (Intact tissue, Genetic transformation, Western blot, Biochemical fractionation, IP + WB/MSMS, Protein-protein interaction) PMID 22275477
- CDH10 (cadherin 10): (Cultured neurons, Non-neuronal tissue, Over-expression, Confocal, Protein-protein interaction) PMID 28957665
- CADM3 (cell adhesion molecule 3): (Cultured neurons, Non-neuronal tissue, Over-expression, Antibody, Confocal, Western blot, Biochemical fractionation, IP + WB/MSMS) PMID 18003830
- NLGN1 (neuroligin 1): (Non-neuronal tissue, Over-expression, Confocal) PMID 12796785
- IGSF9B (immunoglobulin superfamily member 9B): (Cultured neurons, RNAi / shRNA, Over-expression, Confocal, Whole-cell patch clamp) PMID 23751499
- LRFN5 (leucine rich repeat and fibronectin type III domain containing 5): (Cultured neurons, Non-neuronal tissue, Cell-free system, Over-expression, Antagonist / agonist, Antibody, Confocal, Western blot, Protein-protein interaction) PMID 27225731
- CDH6 (cadherin 6): (Cultured neurons, Non-neuronal tissue, Over-expression, Confocal, Protein-protein interaction) PMID 28957665
- GPC4 (glypican 4): (Cultured neurons, Over-expression, Antibody, Confocal) PMID 23911103
- CADM4 (cell adhesion molecule 4): (Intact tissue, Non-neuronal tissue, Antibody, Over-expression, Western blot, Biochemical fractionation, IP + WB/MSMS, Confocal) PMID 18003830
- ITGA3 (integrin subunit alpha 3): (Intact tissue, Genetic transformation, Electron Microscopy, Confocal) PMID 28386022
- PTPRS (protein tyrosine phosphatase receptor type S): (Cultured neurons, Non-neuronal tissue, Over-expression, Antibody, Confocal) PMID 20139422; (Cultured neurons, Non-neuronal tissue, RNAi / shRNA, Over-expression, Confocal) PMID 23345436; (Cultured neurons, Non-neuronal tissue, Over-expression, Antibody, Confocal) PMID 27225731
- TENM3 (teneurin transmembrane protein 3): (Intact tissue, Antibody, Super resolution) PMID 35484136
- LRFN3 (leucine rich repeat and fibronectin type III domain containing 3): (Intact tissue, Cultured neurons, Over-expression, Antibody, Electron Microscopy, Confocal) PMID 18227064
- NRXN1 (neurexin 1): (Non-neuronal tissue, Over-expression, Confocal) PMID 12796785
- PTPRD (protein tyrosine phosphatase receptor type D): (Cultured neurons, Non-neuronal tissue, RNAi / shRNA, Over-expression, Confocal) PMID 23345436; (Cultured neurons, Non-neuronal tissue, Over-expression, Antibody, Confocal) PMID 20139422; (Cultured neurons, Non-neuronal tissue, Over-expression, Antibody, Confocal) PMID 27225731
- EPHA3 (EPH receptor A3): (Intact tissue, Non-neuronal tissue, Genetic transformation, Over-expression, Confocal, IP + WB/MSMS) PMID 22275477
- FLRT3 (fibronectin leucine rich transmembrane protein 3): (Cultured neurons, Non-neuronal tissue, RNAi / shRNA, Over-expression, Confocal) PMID 22405201
- NTNG2 (netrin G2): (Intact tissue, Cultured neurons, Non-neuronal tissue, Over-expression, Antibody, Confocal) PMID 16980967
- CADM1 (cell adhesion molecule 1): (Intact tissue, Non-neuronal tissue, Cell-free system, Antibody, Confocal, Western blot, Protein-protein interaction) PMID 18003830
- LRFN4 (leucine rich repeat and fibronectin type III domain containing 4): (Cultured neurons, Over-expression, Confocal) PMID 20410109
- SLITRK3 (SLIT and NTRK like family member 3): (Cultured neurons, Non-neuronal tissue, Over-expression, Confocal) PMID 23345436
- SLITRK5 (SLIT and NTRK like family member 5): (Cultured neurons, Non-neuronal tissue, Over-expression, Confocal) PMID 23345436
- SPARCL1 (SPARC like 1): (Intact tissue, Cultured neurons, Non-neuronal tissue, Genetic transformation, Over-expression, Antibody, Confocal, Protein-protein interaction) PMID 26771491
- CADM2 (cell adhesion molecule 2): (Cultured neurons, Non-neuronal tissue, Over-expression, Antibody, Confocal, Western blot, Biochemical fractionation, IP + WB/MSMS) PMID 18003830
- TENM4 (teneurin transmembrane protein 4): (Intact tissue, Antibody, Super resolution) PMID 35484136
- SLITRK2 (SLIT and NTRK like family member 2): (Cultured neurons, Non-neuronal tissue, Over-expression, Confocal) PMID 23345436

Further genes annotated to more specific terms (6):
MAGI2, MDGA1, PCDH8, MAPK14, MDGA2, TAOK2

Synaptic term: synapse adhesion between pre- and post-synapse
Identifier: GO:0099560
Parent terms: under synapse organization
Child terms with annotated genes: regulation of synaptic membrane adhesion (7)
